PMC4589549 F4
Homo sapiens, Enrichr library PFOCR Pathways 2023

Study: PMC4589549
Set type: genes read from a pathway figure of a published paper
Resource: https://pfocr.wikipathways.org/

Genes (9):
APC AXIN2 CD44 DKK4 LEF1 LRP6 MYC NKD1 PITX2
